MP_SMALL_RATHKE_S_POUCH
Mus musculus, MSigDB 2026.2.Mm, Mammalian Phenotype Ontology

reduced size of the pouch of ectoderm which grows out from the upper surface of the embryonic stomodeum and gives rise to the anterior and intermediate lobes of the pituitary gland

Exact source: MP:0013349

Members (6):
- Chd7 (chromodomain helicase DNA binding protein 7)
- Isl1 (ISL1 transcription factor, LIM/homeodomain)
- Lhx4 (LIM homeobox protein 4)
- Pitx2 (paired-like homeodomain transcription factor 2)
- Rpgrip1l (Rpgrip1-like)
- Wdr11 (WD repeat domain 11)
